microRNA set: CAAUAAA
Species: Homo sapiens
Database: miEAA, miRBase Seed family mature

microRNAs (1):
- hsa-miR-95-5p
